NST1 (AT2G46770)
Arabidopsis thaliana, AGRIS AtRegNet

Confirmed direct targets, activated, PMID 18952777 (3):
AtMYB103, KNAT7, MYB46

Confirmed direct targets, activated, PMID 19808805 (1):
MYB83

Confirmed indirect targets, activated, PMID 18952777 (1):
- NAC010 (NAC domain containing protein 10)
